Organism: Homo sapiens
Source: GenCC gene-disease validity submissions

Genes (1):
- EBF3 (EBF transcription factor 3): definitive (autosomal dominant, ClinGen) PMID:28017370 PMID:28017372; strong (autosomal dominant, Labcorp Genetics (formerly Invitae)) PMID:28017370 PMID:28017373; definitive (autosomal dominant, G2P) PMID:28017370 PMID:28017372; strong (autosomal dominant, PanelApp Australia) PMID:28017370 PMID:28017372; 1 more

Disease: hypotonia, ataxia, and delayed development syndrome
Identifier: MONDO:0015021
